# chemorepulsion of dopaminergic neuron axon

Organism: Sus scrofa
Source: Gene Ontology annotations
Aspect: biological process
Evidence codes: IEA electronic annotation

The process in which a dopaminergic neuron growth cone is directed to a specific target site in response to a repulsive chemical cue.

Genes annotated directly (1):
- WNT5A (Wnt family member 5A): involved in, IEA

Identifier: GO:0036518
Synonyms: chemorepulsion of DA axon
Parent terms: is a chemorepulsion of axon; part of dopaminergic neuron axon guidance
